Organism: Caenorhabditis elegans
Source: WormEnrichr library GO Molecular Function GeneRIF
Set type: genes linked to the term through PubMed papers that mention both

Genes (26):
- kin-1 (cAMP-dependent protein kinase catalytic subunit)
- crh-1 (CREB homolog crh-1)
- dop-3 (Dopamine receptor 3)
- lgc-46 (putative ligand-gated ion channel 46)
- eff-1 (Protein kinase domain-containing protein)
- vab-10 (Calponin-homology (CH) domain-containing protein;GAR domain-containing protein;Microtubule-actin cross-linking factor 1;Nesprin-1;Spectrin beta chain)
- sid-1 (Systemic RNA interference defective protein 1)
- apx-1 (Anterior pharynx in excess protein 1;Delta-like protein;EGF-like domain-containing protein)
- egl-19 (Voltage-dependent L-type calcium channel subunit alpha)
- twk-7 (TWiK family of potassium channels protein 7)
- daf-16 (Forkhead box protein O)
- unc-18 (Acetylcholine regulator unc-18)
- skn-1 (BZIP domain-containing protein;Protein skinhead-1)
- nca-2 (Ion transport domain-containing protein)
- gsp-2 (Serine/threonine-protein phosphatase PP1-beta)
- tom-1 (Lethal giant larvae homologue 2 domain-containing protein;V-SNARE coiled-coil homology domain-containing protein)
- mel-28 (Protein mel-28)
- clc-1 (Claudin)
- rho-1 (Ras-like GTP-binding protein rhoA)
- grk-2 (G protein-coupled receptor kinase 2)
- unc-13 (Phorbol ester/diacylglycerol-binding protein unc-13;Protein kinase C)
- shn-1 (Protein shank)
- ocr-4 (Ion transport domain-containing protein)
- cho-1 (High-affinity choline transporter 1)
- inx-6 (Innexin-6)
- dop-4 (Dopamine receptor 4)

Set: protein transporter activity (GO:0008565)
